Organism: Drosophila melanogaster
Source: FlyBase gene groups

Members (4):
- CG13894 (uncharacterized protein)
- CG14860 (uncharacterized protein)
- CG14965 (uncharacterized protein)
- Dlip2 (Dorsal interacting protein 2)

Gene group: Thap domain transcription factors (THAPTF)
Identifier: FBgg0000771
Parent terms: subgroup of Transcription factors (TFS)
